developing vasculature system of epididymis
Mus musculus, Alliance of Genome Resources curated wild-type expression

Identifier: EMAPA:31235
Parent terms: part of epididymis
Aspect: anatomical structure

Genes expressed here (1):
- Kdr (kinase insert domain protein receptor): (TS27, knock-in reporter) PMID:20848132; (TS24, knock-in reporter) PMID:20848132
